# MP_DECREASED_PROSTATE_GLAND_VENTRAL_LOBE_WEIGHT

Organism: Mus musculus
Source: MSigDB 2026.2.Mm, Mammalian Phenotype Ontology

reduction in the average weight of the rodent prostate lobe that is located below the ventral aspect of the bladder neck

Members (6):
- Ar (androgen receptor)
- Ghr (growth hormone receptor)
- Hsd17b3 (hydroxysteroid (17-beta) dehydrogenase 3)
- Nog (noggin)
- Plag1 (pleiomorphic adenoma gene 1)
- Prl (prolactin)

Exact source: MP:0031362
